Organism: Homo sapiens
Source: miEAA, miRWalk GO mature

microRNAs (10):
hsa-let-7b-5p, hsa-miR-124-3p, hsa-miR-193b-3p, hsa-miR-200a-3p, hsa-miR-26b-5p, hsa-miR-335-5p, hsa-miR-346, hsa-miR-375-3p, hsa-miR-455-3p, hsa-miR-630

microRNA set: GO0048368 lateral mesoderm development
